Organism: Homo sapiens
Source: Enrichr library CellMarker Augmented 2021
Set type: marker genes of a cell type
Resource: http://biocc.hrbmu.edu.cn/CellMarker/

Genes (101):
- ARHGEF15 (Rho guanine nucleotide exchange factor 15)
- LDB2 (LIM domain binding 2)
- FLT1 (fms related receptor tyrosine kinase 1)
- C1QA (complement C1q A chain)
- TCF4 (transcription factor 4)
- VWF (von Willebrand factor)
- PTPRC (protein tyrosine phosphatase receptor type C)
- FHL5 (four and a half LIM domains 5)
- SGCD (sarcoglycan delta)
- SYNE1 (spectrin repeat containing nuclear envelope protein 1)
- MCAM (melanoma cell adhesion molecule)
- CACNA1C (calcium voltage-gated channel subunit alpha1 C)
- JAM2 (junctional adhesion molecule 2)
- NCAM1 (neural cell adhesion molecule 1)
- EMCN (endomucin)
- GAS7 (growth arrest specific 7)
- FGD5 (FYVE, RhoGEF and PH domain containing 5)
- SORBS1 (sorbin and SH3 domain containing 1)
- KCNN3 (potassium calcium-activated channel subfamily N member 3)
- NOTCH4 (notch receptor 4)
- ZNF521 (zinc finger protein 521)
- ELN (elastin)
- PRELP (proline and arginine rich end leucine rich repeat protein)
- ACKR1 (atypical chemokine receptor 1 (Duffy blood group))
- C1QB (complement C1q B chain)
- ERG (ETS transcription factor ERG)
- GJA4 (gap junction protein alpha 4)
- TMEM132C (transmembrane protein 132C)
- C7 (complement C7)
- ATP1A2 (ATPase Na+/K+ transporting subunit alpha 2)
- SPARC (secreted protein acidic and cysteine rich)
- CD34 (CD34 molecule)
- PTGDS (prostaglandin D2 synthase)
- MYH11 (myosin heavy chain 11)
- COL15A1 (collagen type XV alpha 1 chain)
- ECSCR (endothelial cell surface expressed chemotaxis and apoptosis regulator)
- LYVE1 (lymphatic vessel endothelial hyaluronan receptor 1)
- PDGFRB (platelet derived growth factor receptor beta)
- MEF2C (myocyte enhancer factor 2C)
- PECAM1 (platelet and endothelial cell adhesion molecule 1)
- CADM3 (cell adhesion molecule 3)
- FAM107A (family with sequence similarity 107 member A)
- CYYR1 (cysteine and tyrosine rich 1)
- AQP1 (aquaporin 1 (Colton blood group))
- PCDH12 (protocadherin 12)
- ENPP2 (ectonucleotide pyrophosphatase/phosphodiesterase 2)
- S100B (S100 calcium binding protein B)
- SYT11 (synaptotagmin 11)
- ADGRL4 (adhesion G protein-coupled receptor L4)
- ZBTB20 (zinc finger and BTB domain containing 20)
- VSTM4 (V-set and transmembrane domain containing 4)
- GALNT15 (polypeptide N-acetylgalactosaminyltransferase 15)
- PLXNA4 (plexin A4)
- CELF2 (CUGBP Elav-like family member 2)
- ZEB1 (zinc finger E-box binding homeobox 1)
- CLEC14A (C-type lectin domain containing 14A)
- ADGRF5 (adhesion G protein-coupled receptor F5)
- DCN (decorin)
- STARD9 (StAR related lipid transfer domain containing 9)
- LRRC32 (leucine rich repeat containing 32)
- S1PR1 (sphingosine-1-phosphate receptor 1)
- RAMP3 (receptor activity modifying protein 3)
- ADAMTS4 (ADAM metallopeptidase with thrombospondin type 1 motif 4)
- PLCL1 (phospholipase C like 1 (inactive))
- ELMO1 (engulfment and cell motility 1)
- DAAM2 (dishevelled associated activator of morphogenesis 2)
- CLDN5 (claudin 5)
- A2M (alpha-2-macroglobulin)
- RHOJ (ras homolog family member J)
- GPIHBP1 (glycosylphosphatidylinositol anchored high density lipoprotein binding protein 1)
- ZEB2 (zinc finger E-box binding homeobox 2)
- SHROOM4 (shroom family member 4)
- ACVRL1 (activin A receptor like type 1)
- PREX2 (phosphatidylinositol-3,4,5-trisphosphate dependent Rac exchange factor 2)
- DCHS1 (dachsous cadherin-related 1)
- C1QC (complement C1q C chain)
- ITGA8 (integrin subunit alpha 8)
- RFTN2 (raftlin family member 2)
- PLN (phospholamban)
- ITIH5 (inter-alpha-trypsin inhibitor heavy chain 5)
- MRC1 (mannose receptor C-type 1)
- PODN (podocan)
- ABCA8 (ATP binding cassette subfamily A member 8)
- EDNRB (endothelin receptor type B)
- TIE1 (tyrosine kinase with immunoglobulin like and EGF like domains 1)
- PPP1R12B (protein phosphatase 1 regulatory subunit 12B)
- CALCRL (calcitonin receptor like receptor)
- TEK (TEK receptor tyrosine kinase)
- CD93 (CD93 molecule)
- ROBO4 (roundabout guidance receptor 4)
- CDH5 (cadherin 5)
- MMRN1 (multimerin 1)
- AEBP1 (AE binding protein 1)
- APLNR (apelin receptor)
- SPARCL1 (SPARC like 1)
- PLXDC1 (plexin domain containing 1)
- MYCT1 (MYC target 1)
- PLVAP (plasmalemma vesicle associated protein)
- SHE (Src homology 2 domain containing E)
- SGIP1 (SH3GL interacting endocytic adaptor 1)
- STAB1 (stabilin 1)

Gene set: Pericyte:Skeletal Muscle
